# Overlapping fingers

Organism: Homo sapiens
Source: Enrichr library DisGeNET
Set type: genes associated with a disease
Resource: https://www.disgenet.org

Genes (16):
- CNTN1 (contactin 1)
- FLNA (filamin A)
- PI4KA (phosphatidylinositol 4-kinase alpha)
- NALCN (sodium leak channel, non-selective)
- EVC2 (EvC ciliary complex subunit 2)
- MYBPC1 (myosin binding protein C1)
- TNNI2 (troponin I2, fast skeletal type)
- MYH3 (myosin heavy chain 3)
- SAMD9 (sterile alpha motif domain containing 9)
- TPM2 (tropomyosin 2)
- EBP (EBP cholestenol delta-isomerase)
- MECOM (MDS1 and EVI1 complex locus)
- MOGS (mannosyl-oligosaccharide glucosidase)
- NEK9 (NIMA related kinase 9)
- TNNT3 (troponin T3, fast skeletal type)
- EVC (EvC ciliary complex subunit 1)
